Organism: Mus musculus
Source: miEAA, NPInter mature

microRNAs (7):
mmu-miR-509-3p, mmu-miR-28a-3p, mmu-miR-708-3p, mmu-miR-1897-3p, mmu-miR-9-3p, mmu-miR-615-3p, mmu-miR-365-3p

microRNA set: Atg4b
